Therapeutic Target Database, clinical trial target

Drugs by highest clinical status
Phase 1: MSC-1

Function: Its activities include the induction of hematopoietic differentiation in normal and myeloid leukemia cells, the induction of neuronal cell differentiation, and the stimulation of acute-phase protein synthesis in hepatocytes. LIF has the capacity to induce terminal differentiation in leukemic cells.
Synonyms: Melanoma-derived LPL inhibitor; MLPLI; HILDA; Emfilermin; Differentiation-stimulating factor; D factor
Gene: LIF
Target: Leukemia inhibitory factor (LIF)
